# ZNF341 (zinc finger protein 341)

Organism: Homo sapiens
Source: ChEA3 tissue library, osteoblast
Content: genes co-expressed with the factor in samples of this tissue

Co-expressed genes (299):
EPN2, ENTREP3, PRR14, CLPTM1, GMIP, SEC24C, ZDHHC8, CRTC2, POMGNT1, TESK1, PNPLA2, BIN3, MEN1, CLEC11A, LRFN3, SELENON, GGA3, KLC2, FBRS, STX4, MED25, TRMT1, RANBP10, ATG4B, INTS11,
ACADVL, SHROOM1, ZC3H3, DPAGT1, KCTD13, PRR12, VPS9D1, PAQR7, WFS1, ASB6, ALG3, GRINA, TAPBP, CCDC61, CNOT3, CD151, INO80E, TCIRG1, AGPAT1, USB1, CDK20, LYPLA2, ECE1, RIPOR1, ADGRE5,
ZNF513, ATXN7L2, BICRA, RUNDC1, ARAF, SLC9A1, CYBC1, RNF26, ACIN1, ARHGEF1, TJAP1, RING1, MESD, IRX2-DT, BMP4, CCDC24, RP4-583P15.15, SUPT5H, TEPSIN, SYVN1, LTBR, DLG4, COPS7B, HSPB1, KLHL17,
SPATA2, RFNG, MARK2, GPR137, TRPV4, ATN1, PRICKLE3, RBPMS, C11orf68, PTPN23, CDK10, RGL3, RIN3, FBXL12, PHF1, ABCF3, SRCAP, RTL8C, DENND4B, MOGS, FTH1P3, NAALADL1, USP21, AP000347.4, SH2B1,
KRI1, LPAR2, SETD1B, HSD17B1, CCDC116, KAT2A, SETD1A, MMP17, SYMPK, GORASP1, IQSEC2, SLC17A9, BCL9L, RHOT2, GGA1, TAF1C, CENPT, NEURL4, DHX34, DMAP1, URAHP, ENGASE, MINK1, PI4KB, RAB11B,
SMG9, GMEB2, GAK, SYNGAP1, MGAT1, SGSH, TUBG2, SAFB2, SAFB, TMEM184B, ATP6V0C, JMJD8, ITGB1P1, USP20, SIRT6, ARFGAP1, ANKRD34A, HNRNPUL2-BSCL2, NLGN2, MAP1S, GGT7, FAM86KP, PBX2, FCHSD1, ACAA1,
AMPD2, HDAC10, CLK2, PRKD2, RPAP1, SLC10A6, APMAP, DGAT1, CDH26, COASY, SLC25A28, CCDC74B, GPX1P2, PGM5P4, ZC3H7B, TIMP1, CTC-281F24.5, YJU2B, SIN3B, ZNF692, AKT1S1, SPOUT1, TGM2, SCAF1, FHIP2B,
RNF112, PROSER3, RP11-544O24.2, SMPD1, ZNF703, POM121, E2F4, SLC25A22, RP11-100G15.7, KMT2B, BRPF3, STAT6, ZGPAT, CTDNEP1, MAB21L1, RFX1, PIDD1, GTF2H4, TAF6, ATF6B, GRN, LY6D, TSC22D4, FKRP, ZC3H18,
HCG4P7, OTUD5, LZTR1, FBXL6, TOR2A, TMEM256-PLSCR3, NFIC, FAM162B, MGRN1, NXF1, YJEFN3, SUGP1, PPP6R1, HLA-H, RXRB, S1PR3, ACBD4, CBLN3, ZNF384, CD79B, COG1, FBRSL1, FBXL19, HNRNPA1P52, CPSF1,
HECTD3, CLCF1, FAM234A, CBX8, SUFU, B4GALT3, CXXC1, FAM20C, PPIL2, PRPF40B, THY1, GPR153, CD248, CHRM2, SUPT6H, ZFYVE19, METTL13, ANKRD53, ZNF319, AC023274.6, FAM86FP, CPT1C, SNX19P3, CLASRP, SCAMP4,
WIZ, MAGEC2, C22orf15, FAM86HP, ZBTB45, SRC, ZDHHC23, PRRT1, MAP2K7, TMEM259, TM6SF2, SH3BGRL3, GBA2, TRAPPC14, SIRT3, ALG1L3P, ZFYVE27, SSH3, ANKRD35, EEF1A1P19, DOK4, HOOK2, CDC42EP2, ITPK1, AAAS,
ZDHHC16, IL15RA, TPT1P9, SHOX2, MRM1, SNRNP70, DUS1L, TTC31, CTD-2021A8.3, SERINC2, SDF4, TAFAZZIN, R3HDM2P2, CRTC1, ADAMTS1, MIGA2, FRS3, ERBB2, EIF4BP2, ZDHHC18, LETM1P2, CHKB, CEL, ZNF691
